# ATF2 (activating transcription factor 2)

Organism: Homo sapiens
Source: ChEA3 tissue library, endocrine glands
Content: genes co-expressed with the factor in samples of this tissue

Co-expressed genes (300):
CENPC, ZNF644, PPP6R3, PRP4K, CAPN7, STAM2, TOGARAM1, BCLAF1, TRMT11, RIF1, CPSF6, IMPA1, WDR35, GZF1, ATE1, FNDC3A, TNKS, SMARCAD1, MARCHF7, ZNF84, AC024560.3, WAPL, SCAF8, MON2, ZNF484,
ANKMY2, FXR1, AVL9, REST, GPBP1L1, PIGN, PKN2, PIK3R4, ERBIN, BLZF1, TLK2, TET2, SHPRH, RABGAP1, RABGEF1, ARHGAP12, ZNF782, CWF19L2, REV1, SEC23IP, TNKS2, PCNX4, PCMTD1, UBE4A, SLC39A9,
ASNSD1, DDX18P1, PHF20L1, MAPK8, PREPL, ZDHHC2, RBFOX2, H2AZ2, SHOC2, ZNF678, BARD1, SON, RYK, TRIM37, GOLPH3, ZZZ3, ZHX1, ADAM10, SHLD2, JMJD1C, SRBD1, AP000866.1, DHX15, RRAGB, ATF6,
TP53BP1, NCOA2, KMT5A, ZNF148, UTP14C, CEP57, KCNIP4, TBL1XR1, UBE3A, XRCC5, PALS1, TCF20, VEZF1, ZFR, CEP295, ZBTB26, USP32, WAC, BTBD1, COG3, POU2F1, SWT1, SP3, RBM12, SCYL2,
ASH1L, TFPI, PIBF1, PUM2, N4BP2, UGGT2, TRIP11, CFAP69, CCDC186, SMAD4, PHF3, BDP1, LRP6, FASTKD2, TBK1, CEP350, SLK, RB1CC1, KDM6A, CACYBPP1, FER, RBM27, ARFGEF1, TRIT1, ZKSCAN8,
ZNF736, MTX3, RELCH, GABPA, ARCN1, TSNARE1, TUBE1, VPS13B, USP9X, OGA, POLR2B, FBXL3, SOCS6, COIL, MORF4L2, DNAJC13, NECAP1, ATP11B, SLC24A5, COPA, ZNF654, PIAS1, EXOC8, VPS41, SFPQ,
ZNF292, LIN54, DLG1, NAA35, NFYA, SF3B1, NHLRC2, STAG3L4, ZNF138, ZNF709, MPDZ, ZNF770, CCNT2, SLC25A36, GFPT1, AC008072.1, AK2, RAB3GAP2, RPE, NFXL1, LECT2, CLTC, TUT7, FAM135A, ZC3H11A,
BRAP, SEL1L, BTF3L4, RBM4, DESI2, ZMYM4, ICE1, PIK3C2A, XRN2, TMED7, PIPSL, CDC27, PPP2R5C, GOPC, QSER1, PJA2, MCCC1, RNF13, SETX, DYRK1A, DNAJC3, MATR3, KANSL2, CEP162, RPRD1B,
DNAI4, KANSL1, CDC23, RP11-474D14.2, HECTD2, RP11-697N18.1, RANBP2, FAM13B, AGFG1, ROCK2, RPL23AP64, USPL1, ITPRID2, MOB1A, ZBTB6, TUT4, DCAF17, XPO4, DZIP3, ATG3, RPL4P2, PIK3CA, EPC1, WDSUB1, NUP98,
PSPC1, PEX1, TMED10, PRORP, CSRNP3, MORC3, CCDC169, KLHL24, PPP2R5A, ZNF480, MKRN2, GOLGA4, ZC3HAV1L, TMLHE, GNRH1, BTAF1, PPWD1, RP11-437B10.1, ATAD1, CCNH, FBXO28, RHOT1, RLIG1, COPB1, NFRKB,
ELF2, PBRM1, USP37, SDAD1, AHCTF1, MPPED2, TULP3, WDR36, HP1BP3, BIVM, EEF1A1P29, CWC22, DDX6, SMCHD1, CMTR2, RBBP4, TTC14, LHX4, HNRNPCP7, UMAD1, CCDC7, SMG1, COX11, THOC1, SUMO2P8,
UBR3, ZNF594, CKS1B, BAG5, MTMR3, RRP8, C5orf15, ZDHHC21, ARL8B, CDADC1, TMEM123, BIRC6, ADGRA3, RNF169, FBXO25, PCM1, BRWD3, FARS2, ASCC3, LARP4B, RP11-767N6.2, RNGTT, PRKRA, RP11-83J16.3, CHD6
